Therapeutic Target Database, successful target

Drugs by highest clinical status
Approved: Ripretinib (inhibitor); Regorafenib (modulator); Pexidartinib (inhibitor); Pazopanib HCl (inhibitor); Imatinib (inhibitor); Ponatinib (modulator); Sorafenib (modulator); Romiplostim (inhibitor)
Phase 2: MP470 (modulator); XL-820 (inhibitor); Famitinib (inhibitor)
Phase 1/2: PLX9486 (inhibitor); JSP191
Phase 1: AMG-191 (inhibitor); CART-117 cells (car-t-cell-therapy); OSI-930 (modulator)
Patented: PMID25656651-Compound-21a (inhibitor); PMID25656651-Compound-21b (inhibitor); Pyridine derivative 20 (inhibitor); Pyridine derivative 21 (inhibitor); Pyridine derivative 22 (inhibitor); Pyridine derivative 19 (inhibitor); Pyridine derivative 18 (inhibitor)
Discontinued in Phase 3: Motesanib (inhibitor)
Preclinical: CAR-T cells targeting CD117 (car-t-cell-therapy)
Investigative: WBZ-7 (inhibitor); 9-Bromo-5,11-dimethyl-6H-pyrido[4,3-b]carbazole (inhibitor); APCK-110 (inhibitor); 9-Methoxy-5,11-dimethyl-6H-pyrido[4,3-b]carbazole (inhibitor); PMID23521020C7k (inhibitor); Phosphonotyrosine (inhibitor); 5,11-Dimethyl-6H-pyrido[4,3-b]carbazol-9-ol (inhibitor); CP-673451 (inhibitor); 4-(4-aminophenyl)-1H-indazol-3yl-amine (inhibitor); Ki-20227 (inhibitor); AST-487 (inhibitor); GTP-14564 (inhibitor); Bis-(5-hydroxy-1H-indol-2-yl)-methanone (inhibitor); JNJ-28312141 (inhibitor); PD-0173956 (inhibitor); PD-0166326 (inhibitor); PMID22765894C8h (inhibitor)

Function: In response to KITLG/SCF binding, KIT can activate several signaling pathways. Phosphorylates PIK3R1, PLCG1, SH2B2/APS and CBL. Activates the AKT1 signaling pathway by phosphorylation of PIK3R1, the regulatory subunit of phosphatidylinositol 3-kinase. Activated KIT also transmits signals via GRB2 and activation of RAS, RAF1 and the MAP kinases MAPK1/ERK2 and/or MAPK3/ERK1. Promotes activation of STAT family members STAT1, STAT3, STAT5A and STAT5B. Activation of PLCG1 leads to the production of the cellular signaling molecules diacylglycerol and inositol 1,4,5-trisphosphate. KIT signaling is modulated by protein phosphatases, and by rapid internalization and degradation of the receptor. Activated KIT promotes phosphorylation of the protein phosphatases PTPN6/SHP-1 and PTPRU, and of the transcription factors STAT1, STAT3, STAT5A and STAT5B. Promotes phosphorylation of PIK3R1, CBL, CRK (isoform Crk-II), LYN, MAPK1/ERK2 and/or MAPK3/ERK1, PLCG1, SRC and SHC1. Tyrosine-protein kinase that acts as cell-surface receptor for the cytokine KITLG/SCF and plays an essential role in the regulation of cell survival and proliferation, hematopoiesis, stem cell maintenance, gametogenesis, mast cell development, migration and function, and in melanogenesis.
EC number: EC 2.7.10.1
Class: Kinase
Synonyms: v-kit Hardy-Zuckerman 4 feline sarcoma viral oncogene homolog; p145 c-kit; Proto-oncogene tyrosine-protein kinase Kit; Proto-oncogene c-Kit; Piebald trait protein; PBT; Mast/stem cell growth factor receptor Kit; CD117 antigen; CD117; C-kit
Gene: KIT
Target: Tyrosine-protein kinase Kit (KIT)
